Gene list: Acute Coronary Syndrome ACS
Species: Homo sapiens
Database: Enrichr library MAGMA Drugs and Diseases
Set type: genes mapped to variants associated with a trait
Resource: https://github.com/nybell/drugsets/tree/main/DATA/GENESETS

Genes (19):
ITGA2 B4GALT2 P2RY12 CYP2C19 CYP2B6 HEMK2 CES1 CYP1A2 PTGS1 ABCB1 CYP3A4 CYP2D6 PEAR1 NOS3 ITGB3 CYP2C9 CYP2C8 CYP3A5 CYP4F2
